Organism: Gallus gallus
Source: Gene Ontology annotations
Aspect: biological process
Evidence codes: IBA biological aspect of ancestor; IEA electronic annotation; ISS sequence or structural similarity

Genes annotated directly (3):
- MED1 (mediator complex subunit 1): involved in, ISS; IEA
- THRB: involved in, IBA
- THRA: involved in, IBA

GO term: thyroid hormone receptor signaling pathway
A nuclear receptor-mediated signaling pathway initiated by a thyroid hormone  binding to an intracellular receptor of the nuclear receptor protein family, and ending with regulation of a downstream cellular process, e.g. transcription.
Identifier: GO:0002154
Synonyms: thyroid hormone mediated signalling pathway
Parent terms: is a hormone-mediated signaling pathway; is a nuclear receptor-mediated signaling pathway
